Organism: Macaca mulatta
Source: Gene Ontology annotations
Aspect: biological process
Evidence codes: IEA electronic annotation

Genes annotated directly (1):
- CACNA1C: involved in, IEA

GO term: calcium ion transmembrane transport via high voltage-gated calcium channel
A process in which a calcium ion is transported from one side of a membrane to the other by means of a high voltage-gated calcium channel.
Identifier: GO:0061577
Parent terms: is a calcium ion transmembrane transport
